pointed-end actin filament capping
Caenorhabditis elegans, Gene Ontology annotations

The binding of a protein or protein complex to the pointed (or minus) end of an actin filament, thus preventing the addition, exchange or removal of further actin subunits.

Identifier: GO:0051694
Synonyms: minus-end actin filament capping activity; minus-end F-actin capping activity; pointed-end actin capping activity; pointed-end F-actin capping activity
Parent terms: is a actin filament capping
Aspect: biological process
Evidence codes: IDA direct assay; IEA electronic annotation

Genes annotated directly (2):
- tmd-2 (Tropomodulin): involved in, IEA
- unc-94 (Tropomodulin): involved in, IDA PMID:18984629; IEA
